Organism: Homo sapiens
Source: MSigDB 2026.2.Hs, KEGG legacy pathways

Members (32):
ALDH5A1, ADSL, AGXT, GOT2, ADSS1, ABAT, GPT2, IL4I1, GLUL, GAD1, CAD, CPS1, ASL, ASPA, ADSS2, DDO, GPT, ALDH4A1, ASS1, GLS2, GLS, GAD2, NIT2, GLUD2, PPAT,
ASNS, GLUD1, ACY3, GFPT2, GOT1, AGXT2, GFPT1

Gene list: KEGG_ALANINE_ASPARTATE_AND_GLUTAMATE_METABOLISM
Alanine, aspartate and glutamate metabolism
Exact source: hsa00250
